# cellular response to phosphate starvation

Organism: Homo sapiens
Source: Gene Ontology annotations
Aspect: biological process
Evidence codes: IEA electronic annotation

Any process that results in a change in state or activity of a cell (in terms of movement, secretion, enzyme production, gene expression, etc.) as a result of deprivation of phosphate.

Genes annotated directly (1):
- SLC34A1 (solute carrier family 34 member 1): involved in, IEA

Identifier: GO:0016036
Parent terms: is a cellular response to starvation
